membrane protein complex
Macaca mulatta, Gene Ontology annotations

Any protein complex that is part of a membrane.

Identifier: GO:0098796
Parent terms: is a protein-containing complex; part of membrane
Child terms with annotated genes: glycosylphosphatidylinositol-N-acetylglucosaminyltransferase (GPI-GnT) complex (4); ESCRT I complex (12); ESCRT II complex (3); ESCRT III complex (9); ER ubiquitin ligase complex (7); signal recognition particle receptor complex (2); signal peptidase complex (7); phosphatidylinositol 3-kinase complex (19); oligosaccharyltransferase complex (13); fatty acid elongase complex (2); proton-transporting two-sector ATPase complex (61); meprin A complex (2); membrane coat (87); AP-type membrane coat adaptor complex (44); HOPS complex (11); retromer complex (19); retromer, tubulation complex (5); retromer, cargo-selective complex (4); NADH dehydrogenase complex (52); SNARE complex (42); endoplasmic reticulum Sec complex (1); Sec62/Sec63 complex (1); dolichyl-phosphate-mannose-protein mannosyltransferase complex (2); SREBP-SCAP complex (3); SREBP-SCAP-Insig complex (3); proton-transporting two-sector ATPase complex, proton-transporting domain (19); proton-transporting two-sector ATPase complex, catalytic domain (14); VCP-NPL4-UFD1 AAA ATPase complex (9); Vps55/Vps68 complex (3); Derlin-1-VIMP complex (1); Derlin-1 retrotranslocation complex (7); GPI-anchor transamidase complex (5); MHC class I peptide loading complex (6); TAP complex (3); UDP-N-acetylglucosamine transferase complex (6); respiratory chain complex II (succinate dehydrogenase) (6); lipopolysaccharide receptor complex (4); pore complex (20); Tapasin-ERp57 complex (1); cargo receptor complex (13); PAS complex (3); translocon complex (3); clathrin complex (6); Nem1-Spo7 phosphatase complex (2); Ragulator complex (7); EMC complex (10); plasma membrane protein complex (558); outer mitochondrial membrane protein complex (18); inner mitochondrial membrane protein complex (49); nuclear membrane protein complex (12); ankyrin-1 complex (4); transmembrane transporter complex (433); STING complex (1); IRE1-TRAF2-ASK1 complex (4); rod photoreceptor phosphodiesterase 6 complex (2)
Aspect: cellular component
Further genes annotated only to more specific terms: 1176
Evidence codes: IEA electronic annotation

Genes annotated directly (1):
- SLC1A2 (solute carrier family 1 member 2): part of, IEA
